# GCIY

Organism: Homo sapiens
Source: Harmonizome dataset Sanger Dependency Map Cancer Cell Line Proteomics
Set type: cell line
Association: gene-cell line associations by differential expression of genes across cell lines
Measurement: protein expression by mass spectrometry

cell line derived from Gastric Carcinoma Tumour (Cell Model Passports, SIDM00274)

Higher abundance (97):
- ACOT13 (acyl-CoA thioesterase 13)
- AIFM1 (apoptosis inducing factor mitochondria associated 1)
- AKAP13 (A-kinase anchoring protein 13)
- ALG1 (ALG1 chitobiosyldiphosphodolichol beta-mannosyltransferase)
- ARHGEF1 (Rho guanine nucleotide exchange factor 1)
- BCAT2 (branched chain amino acid transaminase 2)
- BCKDHA (branched chain keto acid dehydrogenase E1 subunit alpha)
- CCDC51 (coiled-coil domain containing 51)
- CHTOP (chromatin target of PRMT1)
- COQ6 (coenzyme Q6, monooxygenase)
- COQ7 (coenzyme Q7, hydroxylase)
- CPOX (coproporphyrinogen oxidase)
- CYCS (cytochrome c, somatic)
- DDX41 (DEAD-box helicase 41)
- DNAJA3 (DnaJ heat shock protein family (Hsp40) member A3)
- ECH1 (enoyl-CoA hydratase 1)
- ENGASE (endo-beta-N-acetylglucosaminidase)
- FAM162A (family with sequence similarity 162 member A)
- FASTKD4 (FASTK mitochondrial RNA regulator 4)
- FHOD1 (formin homology 2 domain containing 1)
- GATB (glutamyl-tRNA amidotransferase subunit B)
- GATC (glutamyl-tRNA amidotransferase subunit C)
- GIT2 (GIT ArfGAP 2)
- HADHA (hydroxyacyl-CoA dehydrogenase trifunctional multienzyme complex subunit alpha)
- HADHB (hydroxyacyl-CoA dehydrogenase trifunctional multienzyme complex subunit beta)
- HAUS8 (HAUS augmin like complex subunit 8)
- HDDC2 (HD domain containing 2)
- HMGA2 (high mobility group AT-hook 2)
- HMOX2 (heme oxygenase 2)
- HNRNPUL1 (heterogeneous nuclear ribonucleoprotein U like 1)
- HS1BP3 (HCLS1 binding protein 3)
- HSD17B8 (hydroxysteroid 17-beta dehydrogenase 8)
- HSDL2 (hydroxysteroid dehydrogenase like 2)
- LOC105374084
- LOC440792
- MDH2 (malate dehydrogenase 2)
- ME2 (malic enzyme 2)
- MOGS (mannosyl-oligosaccharide glucosidase)
- MRPL13 (mitochondrial ribosomal protein L13)
- MRPL24 (mitochondrial ribosomal protein L24)
- MRPL28 (mitochondrial ribosomal protein L28)
- MRPL45 (mitochondrial ribosomal protein L45)
- MTIF2 (mitochondrial translational initiation factor 2)
- MTNAP1 (mitochondrial nucleoid associated protein 1)
- MTR (5-methyltetrahydrofolate-homocysteine methyltransferase)
- NADK2 (NAD kinase 2, mitochondrial)
- NDUFAB1 (NADH:ubiquinone oxidoreductase subunit AB1)
- NDUFAF7 (NADH:ubiquinone oxidoreductase complex assembly factor 7)
- NME3 (NME/NM23 nucleoside diphosphate kinase 3)
- NOC2L (NOC2 like nucleolar associated transcriptional repressor)
- NOC3L (NOC3 like DNA replication regulator)
- NT5C3A (5'-nucleotidase, cytosolic IIIA)
- NUDT19 (nudix hydrolase 19)
- NYX (nyctalopin)
- OPA3 (outer mitochondrial membrane lipid metabolism regulator OPA3)
- PBXIP1 (PBX homeobox interacting protein 1)
- PDHA1 (pyruvate dehydrogenase E1 subunit alpha 1)
- PDHB (pyruvate dehydrogenase E1 subunit beta)
- PDSS2 (decaprenyl diphosphate synthase subunit 2)
- PIN4 (peptidylprolyl cis/trans isomerase, NIMA-interacting 4)
- PLD3 (phospholipase D family member 3)
- PMPCA (peptidase, mitochondrial processing subunit alpha)
- PMPCB (peptidase, mitochondrial processing subunit beta)
- POLR1E (RNA polymerase I subunit E)
- PON2 (paraoxonase 2)
- PRDX3 (peroxiredoxin 3)
- PROCR (protein C receptor)
- QPCTL (glutaminyl-peptide cyclotransferase like)
- RDH13 (retinol dehydrogenase 13)
- RRM2B (ribonucleotide reductase regulatory TP53 inducible subunit M2B)
- RRP1B (ribosomal RNA processing 1B)
- RTN4IP1 (reticulon 4 interacting protein 1)
- SAMM50 (SAMM50 sorting and assembly machinery component)
- SARS2 (seryl-tRNA synthetase 2, mitochondrial)
- SLC25A22 (solute carrier family 25 member 22)
- SLIRP (SRA stem-loop interacting RNA binding protein)
- SPRYD4 (SPRY domain containing 4)
- SRRM2 (serine/arginine repetitive matrix 2)
- SSBP1 (single stranded DNA binding protein 1)
- STARD9 (StAR related lipid transfer domain containing 9)
- STRIP2 (striatin interacting protein 2)
- SUPV3L1 (Suv3 like RNA helicase)
- TFAM (transcription factor A, mitochondrial)
- TIMM21 (translocase of inner mitochondrial membrane 21)
- TIMM50 (translocase of inner mitochondrial membrane 50)
- TMED5 (transmembrane p24 trafficking protein 5)
- TNS3 (tensin 3)
- TOMM22 (translocase of outer mitochondrial membrane 22)
- TOMM40 (translocase of outer mitochondrial membrane 40)
- TOMM5 (translocase of outer mitochondrial membrane 5)
- TOMM6 (translocase of outer mitochondrial membrane 6)
- TPD52L1 (TPD52 like 1)
- TRAP1 (TNF receptor associated protein 1)
- TUFM (Tu translation elongation factor, mitochondrial)
- VPS37C (VPS37C subunit of ESCRT-I)
- WARS2 (tryptophanyl tRNA synthetase 2, mitochondrial)
- ZMYM3 (zinc finger MYM-type containing 3)

Lower abundance (100):
- AAMP (angio associated migratory cell protein)
- ACAT2 (acetyl-CoA acetyltransferase 2)
- ADSL (adenylosuccinate lyase)
- AMIGO2 (adhesion molecule with Ig like domain 2)
- AP1S2 (adaptor related protein complex 1 subunit sigma 2)
- ARHGAP4 (Rho GTPase activating protein 4)
- ARID3A (AT-rich interaction domain 3A)
- ASCL3 (achaete-scute family bHLH transcription factor 3)
- ATF2 (activating transcription factor 2)
- BLOC1S4 (biogenesis of lysosomal organelles complex 1 subunit 4)
- C1orf122 (chromosome 1 open reading frame 122)
- C8orf33 (chromosome 8 open reading frame 33)
- CAB39L (calcium binding protein 39 like)
- CDYL (chromodomain Y like)
- CEACAM6 (CEA cell adhesion molecule 6)
- CFAP36 (cilia and flagella associated protein 36)
- CHMP3 (charged multivesicular body protein 3)
- CIRBP (cold inducible RNA binding protein)
- CRTC2 (CREB regulated transcription coactivator 2)
- DAAM1 (dishevelled associated activator of morphogenesis 1)
- DNAJC2 (DnaJ heat shock protein family (Hsp40) member C2)
- DTNBP1 (dystrobrevin binding protein 1)
- DUS3L (dihydrouridine synthase 3 like)
- EEF1B2 (eukaryotic translation elongation factor 1 beta 2)
- EEF1D (eukaryotic translation elongation factor 1 delta)
- EIF2B1 (eukaryotic translation initiation factor 2B subunit alpha)
- EIF2B2 (eukaryotic translation initiation factor 2B subunit beta)
- EIF2B4 (eukaryotic translation initiation factor 2B subunit delta)
- EIF2S2 (eukaryotic translation initiation factor 2 subunit beta)
- EPS15 (epidermal growth factor receptor pathway substrate 15)
- ETFA (electron transfer flavoprotein subunit alpha)
- ETFB (electron transfer flavoprotein subunit beta)
- FAM120A (family with sequence similarity 120 member A)
- FAM91A1 (family with sequence similarity 91 member A1)
- FANCA (FA complementation group A)
- GABARAPL2 (GABA type A receptor associated protein like 2)
- GCAT (glycine C-acetyltransferase)
- GIGYF2 (GRB10 interacting GYF protein 2)
- GMDS (GDP-mannose 4,6-dehydratase)
- GNA13 (G protein subunit alpha 13)
- GSK3B (glycogen synthase kinase 3 beta)
- GTPBP2 (GTP binding protein 2)
- HPS5 (HPS5 biogenesis of lysosomal organelles complex 2 subunit 2)
- ILK (integrin linked kinase)
- IMPA2 (inositol monophosphatase 2)
- ITFG1 (integrin alpha FG-GAP repeat containing 1)
- KANK2 (KN motif and ankyrin repeat domains 2)
- KIAA1143 (KIAA1143)
- KIF2C (kinesin family member 2C)
- KNSTRN (kinetochore localized astrin (SPAG5) binding protein)
- LLGL1 (LLGL scribble cell polarity complex component 1)
- LOC105377329 (uncharacterized LOC105377329)
- LPP (LIM domain containing preferred translocation partner in lipoma)
- MTMR12 (myotubularin related protein 12)
- NAA15 (N-alpha-acetyltransferase 15, NatA auxiliary subunit)
- NUDT3 (nudix hydrolase 3)
- NUSAP1 (nucleolar and spindle associated protein 1)
- OR4A7P (olfactory receptor family 4 subfamily A member 7 pseudogene)
- OSBP (oxysterol binding protein)
- OXNAD1 (oxidoreductase NAD binding domain containing 1)
- PAX8 (paired box 8)
- PBRM1 (polybromo 1)
- PCK2 (phosphoenolpyruvate carboxykinase 2, mitochondrial)
- PCYT2 (phosphate cytidylyltransferase 2, ethanolamine)
- PET100 (PET100 cytochrome c oxidase chaperone)
- PLAA (phospholipase A2 activating protein)
- PNKD (PNKD metallo-beta-lactamase domain containing)
- POLE3 (DNA polymerase epsilon 3, accessory subunit)
- PPIL2 (peptidylprolyl isomerase like 2)
- PPP1R2 (protein phosphatase 1 regulatory inhibitor subunit 2)
- PPP3CA (protein phosphatase 3 catalytic subunit alpha)
- RAP1GAP (RAP1 GTPase activating protein)
- REPS1 (RALBP1 associated Eps domain containing 1)
- RNF214 (ring finger protein 214)
- ROBO1 (roundabout guidance receptor 1)
- ROCK1 (Rho associated coiled-coil containing protein kinase 1)
- SBNO1 (strawberry notch homolog 1)
- SCLY (selenocysteine lyase)
- SMARCA4 (SWI/SNF related BAF chromatin remodeling complex subunit ATPase 4)
- SMC5 (structural maintenance of chromosomes 5)
- SNX14 (sorting nexin 14)
- SNX29 (sorting nexin 29)
- SRP68 (signal recognition particle 68)
- SRP72 (signal recognition particle 72)
- STAMBP (STAM binding protein)
- STK24 (serine/threonine kinase 24)
- STK32C (serine/threonine kinase 32C)
- TK1 (thymidine kinase 1)
- TNPO2 (transportin 2)
- TOM1L1 (target of myb1 like 1 membrane trafficking protein)
- TPM4 (tropomyosin 4)
- TUBGCP2 (tubulin gamma complex component 2)
- TXNDC9 (thioredoxin domain containing 9)
- UBFD1 (ubiquitin family domain containing 1)
- UBTD1 (ubiquitin domain containing 1)
- UPF2 (UPF2 regulator of nonsense mediated mRNA decay)
- WDHD1 (WD repeat and HMG-box DNA binding protein 1)
- WDR4 (WDR4 tRNA N7-guanosine methyltransferase non-catalytic subunit)
- ZDHHC20 (zDHHC palmitoyltransferase 20)
- ZKSCAN2 (zinc finger with KRAB and SCAN domains 2)

Link: https://cellmodelpassports.sanger.ac.uk/passports/SIDM00274
